# ppp2r5c

Organism: Homo sapiens
Source: Harmonizome dataset GeneRIF Biological Term Annotations
Set type: biological term
Association: gene-biological term associations from literature-supported statements describing functions of genes
Measurement: association by literature curation

protein phosphatase 2, regulatory subunit B', gamma. The product of this gene belongs to the phosphatase 2A regulatory subunit B family. Protein phosphatase 2A is one of the four major Ser/Thr phosphatases, and it is implicated in the negative control of cell growth and division. It consists of a common heteromeric core enzyme, which is composed of a catalytic subunit and a constant regulatory subunit, that associates with a variety of regulatory subunits. The B regulatory subunit might modulate substrate selectivity and catalytic activity. This gene encodes a gamma isoform of the regulatory subunit B56 subfamily. Alternatively spliced transcript variants encoding different isoforms have been identified. [provided by RefSeq, Jul 2008] (NCBI Entrez Gene Database, 5527)

Genes (2):
KAT5 PPP2R5C
